Organism: Homo sapiens
Source: Harmonizome dataset GeneSigDB Published Gene Signatures
Set type: PubMedID
Association: gene-PubMedID associations by PubMedID of publication reporting gene signature
Measurement: association by data aggregation

Genes (19):
C3orf18 CTDSPL CYB561D2 EXOG GORASP1 GPX1 HYAL2 HYAL3 IFRD2 MAPKAPK3 NCKIPSD PTPN23 RBM6 RHOA RPSA SLC25A20 TMEM115 USP4 VILL

Gene list: 12036940-Table3
Study: PMID:12036940
Link: http://genesigdb.org/genesigdb/signaturedetail.jsp?signatureId=12036940-Table3
